ZNF12 (zinc finger protein 12)
Homo sapiens, ChEA3, GTEx co-expression library

Content: the 300 genes whose expression follows the factor's most closely across GTEx samples

Co-expressed genes (300):
PRP4K, ZNF791, RBAK, MED23, FNBP4, BCLAF1, ZBED5, MYSM1, ANKRD49, ZNF207, CREBZF, UHRF2, ZKSCAN8, NAA38, TAF1, ZNF655, CTDSPL2, THOC2, ZNF136, ZNF224, PUM2, WDR11, ANKRA2, DIDO1, SF3B1,
CPSF6, ZFC3H1, PHIP, MRPL28, PRPF39, ZNF354B, ELOB, ZNF292, DHX15, MON2, PKN2, UBE2M, PINK1, RBM25, PPIG, ERI3, KHDC4, MAML1, KRABD5, PHC3, YTHDC2, NUP54, SETD5, U2SURP, CCNT2,
BTAF1, INO80D, CDK13, NIPBL, LATS1, CEP44, SMC5, SRSF11, OGT, ATP6V1F, TXNL4A, ZNF550, FUBP1, STK32C, SREK1, RBM39, PAXBP1, TRPM7, ZMYM6, CHD9, SRSF1, ZNF343, DENND4C, ZNF841, TENT2,
SMAD5, KMT2E, MFSD8, MON1A, PRPF38B, PAN3, XRN1, KHNYN, CCAR1, ETAA1, PPP4R3A, SHPRH, WDR33, GET3, SMAD4, ZC3H11A, LRCH1, ZNF439, TIAL1, NFAT5, ZSCAN12, TDG, LSM8, SPEN, NEMP1,
ZNF600, MED17, ANKHD1, THUMPD2, PDS5A, PRRC2C, PIN1, NOL8, KMT2A, ZNF347, ZNF317, TARDBP, ZNF558, BDP1, PPP6R3, EVI5L, ANAPC11, REV1, ZNF665, UBP1, AFF4, WDR75, VPS54, POLR2I, ZNF845,
MAP3K7, DEK, FIBP, NKTR, PNN, NUP160, CENPC, HAUS3, PNISR, SON, ARGLU1, UROS, COMMD9, NSMCE4A, JMJD1C, USP48, NONO, ZCCHC8, TMEM161B, ZRANB2, PTRHD1, BTBD7, ZNF718, RNF157, TENT4A,
TUSC2, HDAC11, VPS36, ZBTB1, ZNF699, PTAR1, ZNF428, PBRM1, DDA1, ZC3H7A, CNOT2, SMARCAD1, STOML1, UBL7, MIEN1, BRWD3, TAF2, CCNL2, ATRX, ZNF234, MFN1, USP45, KRIT1, SRSF4, NPAT,
HAGH, HNRNPD, DDX39B, MYG1, DGCR6L, TIA1, PDE6D, RIC1, OAZ2, COPS9, ZNF3, PCF11, LSM4, ZNF662, RBMX, DICER1, HNRNPH1, GSK3A, PMS2P3, BABAM1, ASRGL1, TAS2R5, PPP1R7, SERP2, ZNF816,
IPO13, CWC22, ADAT2, SUN1, ZC3HAV1L, BIRC6, TRIM4, KATNB1, NDUFA3, PSENEN, CCDC92, METTL17, HSPBP1, ZNF45, ZNF740, CCM2, MATK, CMC2, YWHAE, RPS3A, ZBTB26, CCDC50, LAGE3, ZFAND1, COG3,
MED13L, ZNF140, LRIG2, SRRM1, PAWR, MICOS13, PEX10, ZNF266, NSD3, ABHD8, ACOT8, ZNF700, TADA3, DCAF17, ZCCHC17, MTX3, EIF2B1, SDHAP1, ATAD2B, SPICE1, CTPS2, CLPTM1, PPWD1, GIT1, KLHDC3,
AURKAIP1, AMZ2, ZNF567, WRN, FAM91A1, ERCC5, PRPF40A, TRIT1, NUDT3, VPS13B, DENND6A, ADORA1, MIR4453HG, EIF3E, CEP95, NT5M, TRAPPC5, ARMCX5, AKAP8, CINP, HDDC2, ANTKMT, AKAP9, MITD1, ZKSCAN3,
SENP6, CHD2, PCGF3, SEC24B, RC3H2, YTHDC1, RBM26, TCERG1, SNORA4, CHD6, ARID1B, PPP2R2B, ZNF33A, CTDSP2, CDC23, NFKBIB, ZNF548, MAP2K2, ZMYM1, ZNF417, SENP7, ZSCAN25, KIF21B, ZNF397, E2F5
